GO term: positive regulation of cellular component organization
Species: Drosophila melanogaster
Database: Gene Ontology annotations
Description: Any process that activates or increases the frequency, rate or extent of a process involved in the formation, arrangement of constituent parts, or disassembly of cell structures, including the plasma membrane and any external encapsulating structures such as the cell wall and cell envelope.
Identifier: GO:0051130
Synonyms: positive regulation of cell organisation; up regulation of cell organization; up-regulation of cell organization; upregulation of cell organization
Parent terms: is a positive regulation of cellular process; is a regulation of cellular component organization
Regulates: positively regulates cellular component organization
Child terms with annotated genes: positive regulation of organelle organization (118); positive regulation of protein-containing complex assembly (23); positive regulation of cell projection organization (71); positive regulation of protein-containing complex disassembly (13); positive regulation of endocytosis (53); positive regulation of synapse maturation (2); positive regulation of synaptic vesicle membrane organization (5); positive regulation of cell junction assembly (48); positive regulation of supramolecular fiber organization (31); positive regulation of extracellular matrix organization (3); positive regulation of neuromuscular junction development (47); positive regulation of membrane invagination (1); positive regulation of synapse pruning (4)
Aspect: biological process
Evidence codes: IEA electronic annotation

Genes annotated directly (3):
- Cdc42 (Cell division cycle 42): involved in, IEA
- hop (hopscotch): involved in, IEA
- mys (myospheroid): involved in, IEA

Further genes annotated to more specific terms (288):
drpr, PAN3, raptor, YME1L, CG10376, Naus, fz, kon, shot, HSPC300, wdp, DCTN1-p150, Usp7, Synj, kug, ida, Pak3, park, Rok, norpA, mtSSB, neur, BicD, nmo, mmy,
htl, Yif1, Abi, cher, JMJD4, Mgtor, Arp2, Ssb-c31a, Sytalpha, Atx2, aPKC, Rab3GAP1, cpa, G9a, grim, Synd, Mipp1, Yip1d1, Sdc, O-fut1, cac, PlexB, Fis1, CG10887, nudC,
CG1674, Cals, Cortactin, spir, lmgA, Mms19, Fbxo42, Abp1, Smurf, GM130, Rac1, Ppt1, PGRP-LE, mora, Cul1, Tm2, chic, barr, CG43658, Su(dx), atl, Trpml, PsGEF, CG32069, spartin,
ena, pico, Su(var)205, cindr, Pld, Opa1, btl, mir-8, Cap-D3, Bfc, mv, DAAM, PGRP-SC1b, ringer, sals, Fhos, Wnt5, Pink1, inaC, futsch, Cbl, mst, Su(var)3-7, Tnks, Moe,
Hr51, ClC-b, mnb, cpb, Tob, Aduk, AMPKalpha, nSyb, Pgam5, tim, mlt, Rheb, Flo2, sax, Seipin, CG12674, sgg, CG6454, spict, mir-219, wit, Flo1, S6k, sif, stan,
SkpA, Smn, Rab21, garz, caz, AP-2alpha, Arp3, Arpc1, Pka-C1, pgc, lap, Uvrag, CASK, Mnat9, Vrp1, dx, Jupiter, fzo, psidin, mas, Arfip, Sec23, Chc, PGRP-SC1a, dsh,
Octbeta2R, Mul1, Rel, put, numb, par-6, CG15456, Ran, wnd, Pi3K92E, drk, Cad99C, simj, SMC2, Ulp1, hep, Syt1, Stat92E, Lnpk, Rab35, p38b, APC7, cdm, Syx7, Sbf,
Alms1a, slmb, dpn, Snx16, mir-315, Nedd4, Sar1, eater, Syt4, wge, Drp1, Sec8, CG30159, kat-60L1, Rph, IRSp53, gbb, Cap-H2, krz, Sec5, Rop, rictor, shv, lva, comm,
HemK2, Mitf, chb, Marf, Cyfip, Adck1, SCAR, pn, Gorab, Med, CG42638, Pgam5-2, vih, CG7218, tty, mTor, trio, nod, Sin1, Bap60, spri, mute, l(2)gd1, Cap-G, mib1,
Vang, nudE, Exd2, Abl, Rpt4R, Cdc23, stau, CG16781, sdt, Cap-D2, Vav, CG31915, Syt7, RhoGAP92B, spas, Akt, srp, tkv, larp, Ank2, pk, Invadolysin, Archease, Rab1, Tao,
PAN2, Graf, TBPH, bur, dlg1, Pkc53E, Arf1, CaBP1, RhoGEF4, Pak, hemo, prtp, CG14435, Whamy, Mad, PICK1, CG9231, glu, Cdc16, loh, Sec71, Imp, dia, RhoGAP68F, tefu,
Lar, mle, kra, Rpt4, Haspin, nwk, CG14930, mav, Gprk2, C3G, Lis-1, dar1, msps
